# oligosaccharyltransferase complex

Organism: Candida tropicalis MYA-3404
Source: Gene Ontology annotations
Aspect: cellular component
Evidence codes: IEA electronic annotation

A protein complex that is found in the endoplasmic reticulum membrane of eukaryotes and transfers lipid-linked oligosaccharide precursor to asparagine residues on nascent proteins. The complex includes at least eight non-identical subunits. Different forms of the complex containing distinct subunits have been detected in mammals.

Genes annotated directly (1):
- CTRG_04572 (dolichyl-diphosphooligosaccharide-protein glycotransferase): part of, IEA

Identifier: GO:0008250
Synonyms: oligosaccharyl transferase complex; OST complex
Parent terms: is a membrane protein complex; is a endoplasmic reticulum protein-containing complex; is a transferase complex; part of endoplasmic reticulum membrane
